esophagus
Homo sapiens, Harmonizome dataset TISSUES Curated Tissue Protein Expression Evidence Scores

A muscular tube that in humans is about nine inches (23 centimeters) long and passes from the pharynx down the neck between the trachea and the spinal column and behind the left bronchus where it pierces the diaphragm slightly to the left of the middle line and joins the cardiac end of the stomach. (BRENDA Tissue and Enzyme Source Ontology, BTO_0000959)

Set type: tissue
Association: protein-tissue associations by integrating evidence from manual literature curation
Measurement: association by literature curation

Genes (63):
- MC1R (melanocortin 1 receptor)
- IL22RA1 (interleukin 22 receptor subunit alpha 1)
- GUK1 (guanylate kinase 1)
- TMPRSS11B (transmembrane serine protease 11B)
- LCN2 (lipocalin 2)
- RBP1 (retinol binding protein 1)
- KRT78 (keratin 78)
- RAET1E (retinoic acid early transcript 1E)
- RNF19B (ring finger protein 19B)
- CES1 (carboxylesterase 1)
- ECHDC3 (enoyl-CoA hydratase domain containing 3)
- SCEL (sciellin)
- ANAPC5 (anaphase promoting complex subunit 5)
- ZNF780A (zinc finger protein 780A)
- DDX20 (DEAD-box helicase 20)
- SOX15 (SRY-box transcription factor 15)
- BKGD (beta-keto-L-gulonate decarboxylase)
- MUC21 (mucin 21, cell surface associated)
- PPWD1 (peptidylprolyl isomerase domain and WD repeat containing 1)
- DSN1 (DSN1 component of MIS12 kinetochore complex)
- MMP12 (matrix metallopeptidase 12)
- PAX9 (paired box 9)
- ACADSB (acyl-CoA dehydrogenase short/branched chain)
- IL1RN (interleukin 1 receptor antagonist)
- SERPINB5 (serpin family B member 5)
- CTSB (cathepsin B)
- SNX16 (sorting nexin 16)
- PARN (poly(A)-specific ribonuclease)
- USP40 (ubiquitin specific peptidase 40)
- TBC1D22A (TBC1 domain family member 22A)
- MMP13 (matrix metallopeptidase 13)
- ODC1 (ornithine decarboxylase 1)
- ZNF558 (zinc finger protein 558)
- AQP3 (aquaporin 3 (Gill blood group))
- SCNM1 (sodium channel modifier 1)
- DERL1 (derlin 1)
- CALML3 (calmodulin like 3)
- RHCG (Rh family C glycoprotein)
- SERPINB8 (serpin family B member 8)
- ARL6IP6 (ARF like GTPase 6 interacting protein 6)
- SDR9C7 (short chain dehydrogenase/reductase family 9C member 7)
- CAAP1 (caspase activity and apoptosis inhibitor 1)
- CRIPAK
- IL36A (interleukin 36 alpha)
- PGLYRP4 (peptidoglycan recognition protein 4)
- YAP1 (Yes1 associated transcriptional regulator)
- SERPINB4 (serpin family B member 4)
- FHL1 (four and a half LIM domains 1)
- ENTPD3 (ectonucleoside triphosphate diphosphohydrolase 3)
- SPINK7 (serine peptidase inhibitor Kazal type 7)
- NRBF2 (nuclear receptor binding factor 2)
- EFCAB7 (EF-hand calcium binding domain 7)
- CRNN (cornulin)
- TGM1 (transglutaminase 1)
- TMPRSS11A (transmembrane serine protease 11A)
- MFSD1 (major facilitator superfamily domain containing 1)
- MMP10 (matrix metallopeptidase 10)
- SLC1A5 (solute carrier family 1 member 5)
- TRIM16L (tripartite motif containing 16 like (pseudogene))
- RIT1 (Ras like without CAAX 1)
- ADH7 (alcohol dehydrogenase 7 (class IV), mu or sigma polypeptide)
- LSP1 (lymphocyte specific protein 1)
- CEACAM7 (CEA cell adhesion molecule 7)
